Organism: Homo sapiens
Source: Enrichr library Rummagene signatures
Set type: gene sets mined from supplementary tables of open-access papers
Resource: https://rummagene.com/

Labelled up (878):
PRKAB2, CNTN6, NLRX1, SLC26A4, ZNF836, DST, DLGAP1, MATR3, WDR26, FEM1B, PHYHIPL, TRAPPC2, PMPCB, LARP4B, PCNX4, GOLPH3, RNF208, RUNDC3B, RHBDD2, MAGI3, CTTN, SPOCK3, BTBD2, ATP8A2, LMBR1L,
HDAC9, ATG4B, OXSR1, ACSL4, NEFH, RAP1A, GGA3, ABLIM1, NUP93, LONP2, CAPRIN2, REPS2, TRERF1, LRRIQ1, SUSD1, EXOC6B, CNTNAP3B, DLG3, BCO2, DDX3X, MAPK10, ALG1, TNFSF13B, SNX25, CAST,
FER1L5, MACROD2, RB1, NEGR1, PIGF, LCA5, CNKSR3, POM121C, RAB37, SEM1, PGK1, PGM2L1, CHMP6, VPS29, EVI5, CPSF1, CLIC5, SHPRH, SORCS1, PTPRE, OSBPL7, PKP4, KANSL1L, CBL, PCDH7,
RAD51B, ATP1B3, ADAMTSL3, LARP4, UBE2B, CA7, PLPPR5, NRP1, VPS13A, FAXDC2, HIF1A, CLEC2L, REV1, HDAC4, B3GALT5, LUZP1, MAP1B, TAF7, CERS6, ASAP1, GPD1L, SIRT7, TIAM2, MAST2, HSPD1,
PAK2, TRAFD1, FAM13A, CLHC1, ARIH1, OLFM3, DYNLL2, WASH6P, AK4, ACBD3, CC2D2A, CMAS, ERMP1, RASGRP2, TSPAN5, RASA1, GTF2H2C, DSCAML1, OSBPL8, CACNA1C, POLN, SLC35B2, NEFL, SP4, NCDN,
ANKAR, DPY19L2, VAV2, GTF2H2, RBM12B, CEP112, RPS6KA5, USP14, MAPK1IP1L, TIMM9, SMAP1, FBXO32, MIA3, MCU, TCEAL9, EPB41, B3GALNT2, NFIB, SRGAP2, NUFIP2, HEATR4, RAB5B, ANKRD12, USP2, NAT9,
PDE4DIP, ST8SIA6, GTF2H2C_2, SCAMP3, PIP5K1B, CHST15, ROBO1, PLD3, LRRTM3, JAM3, LGMN, PCF11, TSGA10, TBCE, TGS1, EFCAB5, EPB41L1, HDAC3, STIM2, RHOT1, RFX3, ATF7IP2, NSD2, JMJD6, DGLUCY,
POM121, PRPS2, PPP2CB, MARK3, SNX1, ADRA1A, DISC1, ANO6, SLC6A13, RPGR, OSBPL6, PAM, ANAPC16, DPF1, RFX2, PRNP, SSBP2, FANK1, MBNL1, HSPH1, HSF5, MORN4, INSR, TDO2, UVRAG,
PRUNE2, ELK1, BRWD3, RAP1GDS1, TAF3, REPS1, ZNF326, GPR22, TIAM1, MYO9A, PRPSAP1, ELOVL6, FAM135B, CPLX1, DLC1, EIF2B3, NXN, EEPD1, BRD3, ELAVL4, GPBP1, TRAP1, TBC1D4, CEP95, UGCG,
RTTN, NEUROD2, ZNF385B, BUD23, IL34, TMEM132C, NDUFAF2, GALNT1, OXNAD1, ADPRHL1, PTBP3, CFAP299, CADM2, DDX3Y, TMTC2, SKAP2, NBAS, MSH4, SLC35B4, USP32, SPAG1, IGF1R, RNF2, ST13, DHFR,
ZDHHC11B, POGLUT1, PEAK1, DNAJB1, CFAP91, EIF1AY, NR1D2, RPS4X, NFATC3, HM13, ALOXE3, DHX15, ZNF445, DRC8, NGLY1, WASH2P, ERC1, ANXA6, SAMTOR, RDX, ANKS1A, HOOK2, PCLO, PDCD6IP, NR6A1,
ANKDD1A, ANKLE2, UBE2I, ABCD4, DUSP18, SLC39A14, IQCE, HTR4, PGBD1, ZYG11B, STMP1, WDR82, MFAP3L, DDX6, HERC3, ITPR1, PDPK1, EPDR1, CUEDC1, ZBTB1, AK4P3, MITF, NCBP3, GMPR, LRIG2,
HBS1L, LRRC9, SP3, ARHGAP23, TRIM8, TMEM230, RAB3IP, PTPRO, CCND3, RHOA, AP1M1, HHAT, HS6ST2, ITPR2, FAIM2, FLRT2, LRCH1, POR, URB1, ANKRD16, KCNA2, AASDHPPT, SYNE2, GFM2, ANKRD11,
FTL, SLC16A7, PTPN4, CCDC124, AP4E1, CRACD, PLEKHA1, ZNF880, RAF1, HIBCH, BAZ2B, TDRD3, FGF14, PKDCC, RABL2A, ABCA7, PPHLN1, WASH4P, SYT1, TRIM13, PSMD11, PCP4L1, DACT3, PCDH11X, HADHB,
FARS2, KLHL1, SNX29, NSFL1C, POLK, POLD3, RNF152, RHBDL3, MEST, BRI3BP, COTL1, SLC38A11, MPDZ, SIK3, RAPGEF2, ZBTB16, ABHD12, AP5M1, RNF145, CEP85, UBE2D3, COX19, LIG1, MGA, RAB21,
SNX29P2, MIB1, TP53BP1, AATF, ARHGEF6, ZC4H2, PSMD12, BRWD1, SMYD4, CAPS2, ZNF518A, NR2C2, RFX7, BCAT1, PXDN, CCDC30, BANP, CPOX, KLHL29, SH3PXD2A, PPP4C, TSHZ1, ST3GAL6, KHDRBS1, FGFR1OP2,
SLC25A12, RIMS2, XKR6, TWSG1, HYCC1, MBTD1, IQSEC1, ADGRL3, LRPPRC, ZDHHC11, OSBPL1A, NDFIP2, AHNAK2, NDUFB6, HNRNPU, METTL2B, BBIP1, KLHL21, NIM1K, RTN1, SLC5A8, BID, ANKRD33B, CSTF3, AFF3,
DENND1B, MCF2, ATP10D, DCUN1D1, TNRC6C, DAG1, PDE6D, RRP7A, AGAP3, RET, LMO3, TUBA4A, HERC6, H1-10, NHSL1, RPS6KA2, UBL3, WBP2NL, ATP2B3, LUZP2, POM121B, POLR1D, RGMA, PHLDA3, EPM2AIP1,
TPI1, SPHKAP, ZMAT4, CSPP1, TTBK2, PRKACB, PACS1, TUBG2, SEMA6A, EIF1AX, CRBN, GALNT13, USP24, FLOT1, ADAM23, C1GALT1, ZNF251, YWHAH, BOD1L1, BRPF3, SIK2, PRRT3, FAM227A, RAB8B, RBL1,
PPP6R3, PCID2, GATAD2A, HS3ST4, ATP6V0E1, RNF149, GSR, LIMS1, ACBD5, TOB1, ABHD3, ZC3H8, SRSF9, CAPZB, SERAC1, TMTC1, RRAS2, MLF1, TFDP2, ARMC5, WTAP, STAT5B, ANAPC5, KCNAB2, ABRAXAS2,
GARRE1, PCNP, WIPI1, DPY19L2P2, DCTN5, GPC5, VCP, HDHD3, CNTN2, CNKSR2, RAB1B, ZNF202, VOPP1, SRSF4, YTHDF3, CDC42BPA, AHCYL1, MAOB, RABL2B, PPP2R3A, EPHA7, PPP1R21, EPC2, ST13P5, RAB35,
HMGB1, METTL2A, KRABD5, EYA4, AK3, SLIT2, PITPNC1, KRR1, NAALAD2, RAB3C, LTBP1, HSPA12A, TENT4B, FAM20C, PURG, SELENOO, NF2, CNOT4, ANKRD29, TLE1, FGD4, SMG5, SNPH, GPHRB, PRPS1,
AVEN, NPAT, SLCO3A1, NCK1, SMPD4, SRPK1, RRP7BP, SGSM1, SIPA1L1, MRPS6, LMNA, RASA3, PHLDB3, EIF2AK2, NHS, KIF2A, FBXL20, MTM1, NQO2, UTP23, METTL25, TRRAP, NXPE3, CADPS, ASAP2,
SRD5A1, PHF10, WASH3P, IRS2, TP53, MT1X, CACNG7, IFT38, GAREM1, PCDH19, UBE2E2, CNTNAP2, MKLN1, CBLB, ZNHIT6, CNTNAP3C, RCC1, VSTM2B, MBOAT7, SPECC1, PDK3, DENND4A, TUT7, BEGAIN, GIPC2,
SLC45A4, ZFHX2, ANO4, DYNC2H1, LIMK1, CRHR1, STK35, BBS9, KIF26B, PTGR1, NSF, SNAP91, RALYL, KCNA1, CHPT1, ST8SIA1, RALGAPA2, WASHC1, EIF4E1B, SPG11, MSI2, PUS10, XPO1, MOCOS, ZDHHC21,
PHF3, HS3ST1, DPY19L3, GPHRA, IL17D, MAPKBP1, SPAG16, COLGALT2, TXLNA, SEZ6L2, KIZ, MED9, TCAF2, JAKMIP2, FLT3, DPY19L2P1, EPHA6, PPA2, PDSS2, TSHZ3, STOX2, LRRC23, LSAMP, ALG1L2, STIP1,
DENND5B, DRG2, CDH20, CLNS1A, RIOK3, LRP1, ABHD13, FAM217B, MT2A, ZNF160, ZNF638, KIFAP3, OSBPL3, SUPT16H, CRTC3, C2CD2, GNE, ESCO1, FOCAD, GRID2, USP6, SLC38A1, KCNQ5, TRIM52, CCDC178,
IGLON5, DNAJB6, MAN2B2, SCAF11, UBR2, SORT1, GALK2, TCAF2C, IL1RAPL1, SLC25A18, ARHGAP5, KANTR, ABR, INA, SMAP2, ATG101, NAPG, ZNF347, LCOR, NRXN2, APPBP2, EBF4, RPS6KC1, SUPT3H, FBXO34,
CACYBP, GMPS, AKAP12, SEZ6L, TMEM161B, HNRNPLL, SGPP2, ADGRV1, SRFBP1, DNM3, CCNH, MAMDC2, MIPOL1, KMT2C, ATOSA, TAOK3, CRTAC1, MYO16, ADSS2, ZNF706, TYSND1, KIAA0232, GSKIP, SLC35F5, TSPAN3,
PROS1, PUS7L, CLIP1, CTBP2, ANKRD26, EIF3F, HPCAL1, ADAMTS2, TCAF1, GPR135, GFRA1, CACNA2D2, VAMP1, NR3C2, ST13P4, LINC02210-CRHR1, RNPS1, PSME4, PDS5B, DLG4, KIF3C, POLR3G, ZNF841, SLC22A14, OSBPL2,
SORCS3, AP1AR, SETD5, ADAMTS17, DHFR2, DGKE, SLC9A5, RBM45, VPS53, SGCE, TFEB, TENM1, MEGF9, UBA3, BCL6, ITGAE, GYS1, PAXBP1, FAM178B, CEP126, SYT11, SUGT1, BNIP3L, FKBP3, VAV3,
TAF6, MYH14, SLBP, KCTD20, MED21, ZNF804A, ZRANB2, CABLES1, RORA, MAP4, SIPA1L3, ZBTB18, PPARG, GPRIN3, ANKRD13A, CLOCK, CLASRP, SKIC3, NAA16, ASIC2, CADM1, RSAD1, DGKD, EIPR1, CNTNAP3,
PALLD, PDLIM7, SORCS2, MBNL2, SAT1, CPEB1, MAP1A, COMMD1, SFI1, CDH18, SS18, PLCB4, PCGF5, SULF2, GLG1, ZNF665, SESN3, RAMP1, ZNF267, RUNX1, ARMC9, WDR35, DGKG, KHDRBS3, CSMD3,
LTBP3, WDR45B, SERBP1, GORASP2, LINGO1, WDR70, DAZAP1, PTPA, CARMIL1, JDP2, SLC35H1, ZFYVE28, RAB1C, MPHOSPH8, CD99L2, ZBTB7A, MED24, PGBD2, SLC43A2, WASF3, CDON, YARS1, RNF10, UBXN2A, HP1BP3,
LMLN, PLEKHA5, SACS, PNPLA6, FHOD3, KLHL36, SEC22B, DNAAF1, RING1, SLC8A1, WARS1, EXTL3, KDM5A, PTCHD1, CNTN1, PDPK2P, TEX2, ADNP, NUP35, GGA2, PAICS, BCL11B, PCDH11Y, ZDHHC3, NIPBL,
PAQR3, RUFY3, ZMAT3

Gene set: PMC9710780-pone.0278155.s001.xlsx-Up-reg DEG-Ex-SZTR
Study: PMC9710780
